# female meiotic nuclear division

Organism: Xenopus laevis
Source: Gene Ontology annotations
Aspect: biological process
Evidence codes: IDA direct assay; IEA electronic annotation

A cell cycle process by which the cell nucleus divides as part of a meiotic cell cycle in the female germline.

Genes annotated directly (2):
- grb2.L (growth factor receptor bound protein 2 L homeolog): acts upstream of or within, IDA PMID:1257447; IEA
- grb2.S (growth factor receptor bound protein 2 S homeolog): acts upstream of or within, IDA PMID:1257447; IEA

Further genes annotated to more specific terms (2):
ndc80.L, ndc80.S

Identifier: GO:0007143
Parent terms: is a meiotic nuclear division; part of female gamete generation
Child terms with annotated genes: spindle assembly involved in female meiosis (2); female meiosis I (2)
